calcium-dependent cell-cell adhesion
Drosophila melanogaster, Gene Ontology annotations

The attachment of one cell to another cell via adhesion molecules that require the presence of calcium for the interaction.

Identifier: GO:0016339
Parent terms: is a cell-cell adhesion
Aspect: biological process
Evidence codes: IDA direct assay; IEA electronic annotation; IMP mutant phenotype; IPI physical interaction; ISS sequence or structural similarity; NAS non-traceable author statement; TAS traceable author statement

Genes annotated directly (23):
- shg (shotgun): involved in, IDA PMID:17113384; IEA
- ds (dachsous): involved in, IDA PMID:15240556
- CadN2 (Cadherin-N2): involved in, TAS PMID:10908592; IEA
- lectin-37Db (lectin-37Db): involved in, IDA PMID:16475980
- Cad96Ca (Cadherin 96Ca): involved in, TAS PMID:10908592
- Cad96Cb (Cadherin 96Cb): involved in, TAS PMID:10908592
- kug (kugelei): involved in, TAS PMID:10908592; IEA
- Lectin-galC1 (Galactose-specific C-type lectin): involved in, IDA PMID:16475980
- lectin-37Da (lectin-37Da): involved in, IDA PMID:16475980
- stan (starry night): involved in, IMP PMID:10556066; IEA
- CadN (Cadherin-N): involved in, IPI with arm PMID:9247265; IPI with alpha-Cat PMID:9247265; IEA; ISS PMID:9247265
- Cad88C (Cadherin 88C): involved in, TAS PMID:10908592; IEA
- Cals (Calsyntenin): involved in, TAS PMID:10908592; IEA
- mys (myospheroid): involved in, TAS PMID:10908592
- lectin-22C (lectin-22C): involved in, ISS
- ft (fat): involved in, IDA PMID:15240556; IEA
- Cad74A (Cadherin 74A): involved in, TAS PMID:10908592; IDA PMID:17113384; IEA
- Cad86C (Cadherin 86C): involved in, TAS PMID:10908592; IEA
- lectin-24A (lectin-24A): involved in, ISS
- Cad99C (Cadherin 99C): involved in, TAS PMID:10908592; NAS PMID:11162110
- Cad87A (Cadherin 87A): involved in, TAS PMID:10908592; IEA
- CG9095 (uncharacterized protein): involved in, ISS PMID:16475980
- Cad89D (Cadherin 89D): involved in, TAS PMID:10908592
